ubiquitin-dependent glycoprotein ERAD pathway
Canis lupus familiaris, Gene Ontology annotations

An ERAD pathway whereby endoplasmic reticulum (ER)-resident glycoproteins are targeted for degradation. Includes differential processing of the glycoprotein sugar chains, retrotranslocation to the cytosol and degradation by the ubiquitin-proteasome pathway. A glycoprotein is a compound in which a carbohydrate component is covalently bound to a protein component.

Identifier: GO:0097466
Synonyms: ER-associated glycoprotein degradation; glycoprotein ERAD; gpERAD
Parent terms: is a glycoprotein catabolic process; is a ERAD pathway; is a response to glycoprotein
Aspect: biological process
Evidence codes: IBA biological aspect of ancestor

Genes annotated directly (2):
- EDEM2 (ER degradation enhancing alpha-mannosidase like protein 2): involved in, IBA
- EDEM3 (ER degradation enhancing alpha-mannosidase like protein 3): involved in, IBA
